# PMC6463592-JO2019-1654724.nxml--up Gene

Organism: Homo sapiens
Source: Enrichr library Rummagene signatures
Set type: gene sets mined from supplementary tables of open-access papers
Resource: https://rummagene.com/

Labelled up (37):
AP5S1, ATP1B2, COL7A1, COQ8B, CRACR2B, CTBS, CTSD, E2F4, EEF1D, FGFR3, HACL1, IRF6, JAK3, LSM10, MAPK7, MIDN, MRPS18A, NPL, PCLAF, PDE4B, PIK3R2, POLA2, POU2AF1, PPCS, PROM2,
PSTPIP2, RPL14, RRM2, SAMD12, SMARCA2, SRGAP2, STYXL1, TMSB4X, VMAC, WDFY1, WNT10B, ZNF827

Study: PMC6463592
